Disease: myofibrillar myopathy 8
Species: Homo sapiens
Database: Rat Genome Database disease ontology annotations
Description: A myofibrillar myopathy that is characterized by childhood onset of slowly progressive proximal muscle weakness and atrophy resulting in increased falls, gait problems, and difficulty running or climbing stairs, and has material basis in autosomal recessive inheritance of homozygous or compound heterozygous mutation in the PYROXD1 gene on chromosome 12p12.
Identifier: DOID:0080308
Synonyms: MFM8; PYROXD1-RELATED CONDITION
Parent terms: is a autosomal recessive disease; is a myofibrillar myopathy
Evidence codes: IAGP association of genotype and phenotype

Genes annotated directly (1):
- PYROXD1 (pyridine nucleotide-disulphide oxidoreductase domain 1): IAGP from ClinVar; IAGP from OMIM; IAGP from ClinVar PMID:17576681; 2 more
